regulation of presynapse assembly
Homo sapiens, Gene Ontology annotations

Any process that modulates the frequency, rate or extent of presynapse assembly.

Identifier: GO:1905606
Synonyms: regulation of presynapse biogenesis; regulation of presynaptic terminal assembly
Parent terms: is a regulation of synapse assembly; is a regulation of presynapse organization
Regulates: regulates presynapse assembly
Child terms with annotated genes: negative regulation of presynapse assembly (1); positive regulation of presynapse assembly (2)
Aspect: biological process
Evidence codes: EXP inferred from experiment; IBA biological aspect of ancestor; IDA direct assay; IEA electronic annotation; IGI genetic interaction; IMP mutant phenotype; ISS sequence or structural similarity

Genes annotated directly (17):
- MDGA1 (MAM domain containing glycosylphosphatidylinositol anchor 1): involved in, IDA (occurs in GABA-ergic synapse; occurs in hippocampal formation) PMID:28641112; IMP (occurs in GABA-ergic synapse; occurs in hippocampal formation) PMID:28641112
- SLITRK3 (SLIT and NTRK like family member 3): involved in, IDA (occurs in GABA-ergic synapse; occurs in hippocampal formation) PMID:23345436; IMP (occurs in GABA-ergic synapse; occurs in hippocampal formation) PMID:23345436; IEA
- IL1RAPL1 (interleukin 1 receptor accessory protein like 1): involved in, IDA (occurs in glutamatergic synapse; occurs in hippocampal formation) PMID:21926414; IMP (occurs in glutamatergic synapse; occurs in hippocampal formation) PMID:21926414; IEA
- WNT3A (Wnt family member 3A): involved in, IDA (occurs in hippocampal formation) PMID:19883499; IMP (occurs in hippocampal formation) PMID:19883499
- IL1RAPL2 (interleukin 1 receptor accessory protein like 2): involved in, IDA (occurs in glutamatergic synapse; occurs in hippocampal formation) PMID:21926414; IMP (occurs in glutamatergic synapse; occurs in hippocampal formation) PMID:21926414; IEA
- WNT7A (Wnt family member 7A): involved in, EXP (occurs in glutamatergic synapse; occurs in hippocampal formation) PMID:20530549; IDA (occurs in glutamatergic synapse; occurs in hippocampal formation) PMID:20530549; IMP (occurs in glutamatergic synapse; occurs in hippocampal formation) PMID:20530549
- LRRC4B (leucine rich repeat containing 4B): involved in, IBA; IEA
- LRRTM3 (leucine rich repeat transmembrane neuronal 3): involved in, IDA (occurs in glutamatergic synapse; occurs in brain) PMID:26776509; IDA (occurs in glutamatergic synapse; occurs in hippocampal formation) PMID:26776509; IMP (occurs in glutamatergic synapse; occurs in brain) PMID:26776509; IMP (occurs in glutamatergic synapse; occurs in hippocampal formation) PMID:26776509
- GPC4 (glypican 4): involved in, IBA
- SLITRK1 (SLIT and NTRK like family member 1): involved in, IDA (occurs in glutamatergic synapse; occurs in hippocampal formation) PMID:23345436; IDA (occurs in GABA-ergic synapse; occurs in hippocampal formation) PMID:23345436; IMP (occurs in glutamatergic synapse; occurs in hippocampal formation) PMID:23345436; IMP (occurs in GABA-ergic synapse; occurs in hippocampal formation) PMID:23345436
- LRFN5 (leucine rich repeat and fibronectin type III domain containing 5): involved in, IBA; IEA
- VPS35 (VPS35 retromer complex component): involved in, ISS (occurs in cholinergic neuron) PMID:25533483
- EIF4G1 (eukaryotic translation initiation factor 4 gamma 1): involved in, IGI with UniProtKB:Q21053 (occurs in cholinergic neuron) PMID:25533483
- APP (amyloid beta precursor protein): involved in, IDA (occurs in hippocampal formation) PMID:19726636; IMP (occurs in hippocampal formation) PMID:19726636
- LRFN4 (leucine rich repeat and fibronectin type III domain containing 4): involved in, IBA; IEA
- SLITRK2 (SLIT and NTRK like family member 2): involved in, IDA (occurs in glutamatergic synapse; occurs in hippocampal formation) PMID:23345436; IDA (occurs in GABA-ergic synapse; occurs in hippocampal formation) PMID:23345436; IMP (occurs in glutamatergic synapse; occurs in hippocampal formation) PMID:23345436; IMP (occurs in GABA-ergic synapse; occurs in hippocampal formation) PMID:23345436
- SNCA (synuclein alpha): involved in, IGI with UniProtKB:Q21053 (occurs in cholinergic neuron) PMID:25533483

Genes annotated directly: involved in, IEA (10):
- ARF6 (ARF GTPase 6)
- CBLN1 (cerebellin 1 precursor)
- FARP1 (FERM, ARH/RhoGEF and pleckstrin domain protein 1)
- FZD1 (frizzled class receptor 1)
- GRID2 (glutamate ionotropic receptor delta type subunit 2)
- IGSF11 (immunoglobulin superfamily member 11)
- IL1RAP (interleukin 1 receptor accessory protein)
- LRFN3 (leucine rich repeat and fibronectin type III domain containing 3)
- NLGN2 (neuroligin 2)
- NTNG2 (netrin G2)

Further genes annotated to more specific terms (3):
DKK1, MIR431, NRXN1
